G2 M Checkpoints
Rattus norvegicus, Reactome, Enrichment Map gene sets

Identifier: 10183757
Note: members projected from human orthologs

Genes (129):
- Abraxas1 (abraxas 1, BRCA1 A complex subunit)
- Adrm1 (ADRM1 26S proteasome ubiquitin receptor)
- Atm (ATM serine/threonine kinase)
- Atr (ATR checkpoint kinase)
- Atrip (ATR interacting protein)
- Babam1 (BRISC and BRCA1 A complex member 1)
- Babam2 (BRISC and BRCA1 A complex member 2)
- Bard1 (BRCA1 associated RING domain 1)
- Blm (BLM RecQ like helicase)
- Brca1 (BRCA1, DNA repair associated)
- Brcc3 (BRCA1/BRCA2-containing complex subunit 3)
- Brip1 (BRCA1 interacting DNA helicase 1)
- Ccna1 (cyclin A1)
- Ccna2 (cyclin A2)
- Ccnb1 (cyclin B1)
- Ccnb2 (cyclin B2)
- Ccnb2-ps2 (cyclin B2, pseudogene 2)
- Cdc25a (cell division cycle 25A)
- Cdc25c (cell division cycle 25C)
- Cdc6 (cell division cycle 6)
- Cdc7 (cell division cycle 7)
- Cdk1 (cyclin-dependent kinase 1)
- Cdk2 (cyclin dependent kinase 2)
- Chek1 (checkpoint kinase 1)
- Chek2 (checkpoint kinase 2)
- Clspn (claspin)
- Dbf4 (DBF4-CDC7 kinase regulatory subunit)
- Dna2 (DNA replication helicase/nuclease 2)
- ENSRNOG00000066901
- Exo1 (exonuclease 1)
- Gtse1 (G-2 and S-phase expressed 1)
- H2ax (H2A.X variant histone)
- H2bc1 (H2B clustered histone 1)
- H2bc12 (H2B clustered histone 12)
- H2bc27 (H2B clustered histone 27)
- H4c1 (H4 clustered histone 1)
- Herc2 (HECT and RLD domain containing E3 ubiquitin protein ligase 2)
- Hist1h2bc
- Hist1h2bo (histone cluster 1 H2B family member O)
- Hist1h2bq (histone cluster 1 H2B family member Q)
- Hus1 (HUS1 checkpoint clamp component)
- Kat5 (lysine acetyltransferase 5)
- Mcm10 (minichromosome maintenance 10 replication initiation factor)
- Mcm2 (minichromosome maintenance complex component 2)
- Mcm3 (minichromosome maintenance complex component 3)
- Mcm4 (minichromosome maintenance complex component 4)
- Mcm5 (minichromosome maintenance complex component 5)
- Mcm7 (minichromosome maintenance complex component 7)
- Mcm8 (minichromosome maintenance 8 homologous recombination repair factor)
- Mdc1 (mediator of DNA damage checkpoint 1)
- Mre11 (MRE11 double strand break repair nuclease)
- Nbn (nibrin)
- Nsd2 (nuclear receptor binding SET domain protein 2)
- Orc1 (origin recognition complex, subunit 1)
- Orc2 (origin recognition complex, subunit 2)
- Orc3 (origin recognition complex, subunit 3)
- Orc4 (origin recognition complex, subunit 4)
- Orc5 (origin recognition complex, subunit 5)
- Orc6 (origin recognition complex, subunit 6)
- Pias4 (protein inhibitor of activated STAT, 4)
- Pkmyt1 (protein kinase, membrane associated tyrosine/threonine 1)
- Psma1 (proteasome 20S subunit alpha 1)
- Psma2 (proteasome 20S subunit alpha 2)
- Psma3 (proteasome 20S subunit alpha 3)
- Psma4 (proteasome 20S subunit alpha 4)
- Psma5 (proteasome 20S subunit alpha 5)
- Psma6 (proteasome 20S subunit alpha 6)
- Psma7 (proteasome 20S subunit alpha 7)
- Psmb1 (proteasome 20S subunit beta 1)
- Psmb2 (proteasome 20S subunit beta 2)
- Psmb3 (proteasome 20S subunit beta 3)
- Psmb4 (proteasome 20S subunit beta 4)
- Psmb5 (proteasome 20S subunit beta 5)
- Psmb6 (proteasome 20S subunit beta 6)
- Psmb6l1 (proteasome 20S subunit beta 6 like 1)
- Psmb7 (proteasome 20S subunit beta 7)
- Psmc1 (proteasome 26S subunit, ATPase 1)
- Psmc2 (proteasome 26S subunit, ATPase 2)
- Psmc3 (proteasome 26S subunit, ATPase 3)
- Psmc4 (proteasome 26S subunit, ATPase 4)
- Psmc5 (proteasome 26S subunit, ATPase 5)
- Psmc6 (proteasome 26S subunit, ATPase 6)
- Psmd1 (proteasome 26S subunit, non-ATPase 1)
- Psmd11 (proteasome 26S subunit, non-ATPase 11)
- Psmd12 (proteasome 26S subunit, non-ATPase 12)
- Psmd13 (proteasome 26S subunit, non-ATPase 13)
- Psmd14 (proteasome 26S subunit, non-ATPase 14)
- Psmd2 (proteasome 26S subunit ubiquitin receptor, non-ATPase 2)
- Psmd3 (proteasome 26S subunit, non-ATPase 3)
- Psmd6 (proteasome 26S subunit, non-ATPase 6)
- Psmd7 (proteasome 26S subunit, non-ATPase 7)
- Psmd8 (proteasome 26S subunit, non-ATPase 8)
- Rad1 (RAD1 checkpoint DNA exonuclease)
- Rad17 (RAD17 checkpoint clamp loader component)
- Rad50 (RAD50 double strand break repair protein)
- Rad9a (RAD9 checkpoint clamp component A)
- Rad9b (RAD9 checkpoint clamp component B)
- Rbbp8 (RB binding protein 8, endonuclease)
- Rfc2 (replication factor C subunit 2)
- Rfc3 (replication factor C subunit 3)
- Rfc4 (replication factor C subunit 4)
- Rfc5 (replication factor C subunit 5)
- Rhno1 (RAD9-HUS1-RAD1 interacting nuclear orphan 1)
- Rmi1 (RecQ mediated genome instability 1)
- Rmi2 (RecQ mediated genome instability 2)
- Rnf168 (ring finger protein 168)
- Rnf8 (ring finger protein 8)
- Rpa1 (replication protein A1)
- Rpa2 (replication protein A2)
- Rpa3 (replication protein A3)
- Rps27a (ribosomal protein S27a)
- Sfn (stratifin)
- Top3a (DNA topoisomerase III alpha)
- Topbp1 (DNA topoisomerase II binding protein 1)
- Tp53 (tumor protein p53)
- Tp53bp1 (tumor protein p53 binding protein 1)
- Ubb (ubiquitin B)
- Ubbl1 (ubiquitin B like 1)
- Ubc (ubiquitin C)
- Ube2v2 (ubiquitin conjugating enzyme E2 V2)
- Uimc1 (ubiquitin interaction motif containing 1)
- Wee1 (WEE1 G2 checkpoint kinase)
- Wrn (WRN RecQ like helicase)
- Ywhab (tyrosine 3-monooxygenase/tryptophan 5-monooxygenase activation protein, beta)
- Ywhae (tyrosine 3-monooxygenase/tryptophan 5-monooxygenase activation protein, epsilon)
- Ywhag (tyrosine 3-monooxygenase/tryptophan 5-monooxygenase activation protein, gamma)
- Ywhah (tyrosine 3-monooxygenase/tryptophan 5-monooxygenase activation protein, eta)
- Ywhaq (tyrosine 3-monooxygenase/tryptophan 5-monooxygenase activation protein, theta)
- Ywhaz (tyrosine 3-monooxygenase/tryptophan 5-monooxygenase activation protein, zeta)
